GO term: ADP-ribosylserine-[protein] hydrolase activity
Species: Canis lupus familiaris
Database: Gene Ontology annotations
Description: Catalysis of the reaction: O-(ADP-D-ribosyl)-L-seryl-[protein] + H2O = ADP-D-ribose + L-seryl-[protein].
Identifier: GO:0140292
Synonyms: ADP-ribosylserine hydrolase activity
Parent terms: is a hydrolase activity, hydrolyzing N-glycosyl compounds; is a catalytic activity, acting on a protein
Aspect: molecular function
Evidence codes: IEA electronic annotation

Genes annotated directly (1):
- ADPRS (ADP-ribosylserine hydrolase): enables, IEA
